# MP_ABNORMAL_GLOMERULAR_ENDOTHELIUM_FENESTRA_MORPHOLOGY

Organism: Mus musculus
Source: MSigDB 2026.2.Mm, Mammalian Phenotype Ontology

any structural anomaly of the large plasma membrane-lined circular pores that perforate the flattened glomerular endothelium and, unlike those of other fenestrated capillaries, are not spanned by diaphragms; the density and size of glomerular fenestrae account, at least in part, for the high permeability of the glomerular capillary wall to water and small solutes

Members (11):
Apela, C3, Cd151, Clic5, Crim1, Emcn, Foxc2, Lmx1b, Magi2, Nphs2, Rrm2b

Exact source: MP:0011454
